Organism: Caenorhabditis elegans
Source: WormEnrichr library GO Biological Process AutoRIF
Set type: genes linked to the term through PubMed papers that mention both

Genes (10):
smf-1, hsp-16.2, lev-10, sod-1, eat-5, prdx-2, hsp-60, daf-16, smf-2, skn-1

Gene list: stress response to copper ion (GO:1990169)
